Organism: Homo sapiens
Source: Harmonizome dataset TargetScan Predicted Nonconserved microRNA Targets
Set type: microRNA
Association: target gene-microRNA associations predicted using nonconserved miRNA seed sequences
Measurement: association by computational motif search

Genes (341):
ITGAE, ZRANB2, YWHAZ, SKP1, DISC1, RNF128, GCSAM, IDI2, TIPRL, LIAS, CEP20, CSGALNACT2, PER1, PECR, RIMS1, FNBP1L, ACMSD, MCM8, SULF2, KITLG, LZIC, CAVIN3, KDELR3, TADA3, GPATCH4,
SERINC5, TMPRSS11A, ATM, OBSL1, S100A10, TRIP13, KRT222, BNIP5, PCK2, EIF4EBP2, TMEM143, INPP5J, PSMA1, ETNK1, USO1, SLC38A2, BCO2, SHPRH, SIGLEC10, MINDY3, DDX31, TOR1AIP1, DNAJC22, PIP4K2A, ERLIN2,
BTLA, SLC43A3, MYO1A, NCALD, TCIM, HHLA1, SLITRK6, KBTBD13, FUNDC2, SEPTIN3, UMPS, NRF1, CFAP65, SMAD9, GDAP2, KLK13, ALDH5A1, ELOC, KRTAP4-6, CPNE8, TUBGCP3, ZNF737, FAT3, RBP1, AP1G2,
SOX13, ENSA, HILPDA, OLR1, KRABD3, SOX17, FCMR, TENT5C, GATD3, NPHS2, NEXMIF, HOXB5, TAC3, ITIH5, CBX5, ARID5B, ITGB5, GBP1, GSTCD, ZNF578, FRMPD2, MRTO4, C1D, TRIM48, ZNF585B,
GATB, GFPT2, PAIP1, STMN1, FKBP9, GCNT2, IQCJ, FAT1, SPATA31D4, OSM, PPM1D, NDUFC2, HDAC3, NME4, LRRC10, NEDD1, IL1RN, FKBP7, NUDT16L1, CNOT1, ATG4D, TCEA1, ERGIC1, ETFDH, MBD1,
FCGR3A, TBC1D2B, FCGR3B, KCNC4, SLC36A4, TMEM237, RHPN2, MEPCE, CEACAM7, ZNF74, E2F6, PTK2B, SDK1, ARHGEF26, TOLLIP, TM6SF1, GID4, ATG16L1, GPR37L1, XCL1, MFAP4, C11orf58, MKI67, CACNB4, FAM220A,
KLRK1, RNF4, CYP11A1, MICAL3, SOCS2, GPATCH2, TKT, RTL4, CD8A, AKR1B10, KLRC4-KLRK1, CTU1, VWA8, PLEKHA7, PPP1R17, TAF4B, NAA30, CCDC69, FBXW8, LUZP2, AMFR, SLC30A9, B3GALT5, TMC5, MKRN2,
VPS13C, HRNR, PDE11A, MAP2K6, ADHFE1, SNX10, ATAD1, PPARD, HOXD3, NUCB1, FRMD6, ARHGAP23, LRRFIP1, RGS18, LY75, OGG1, CCDC62, FAM20B, NHERF4, PWWP2A, FAM177A1, ADGRG1, SLC17A8, EEPD1, HGSNAT,
UNKL, SH3BP2, FGF2, TNS1, SYT10, RNF180, NCBP3, CASKIN2, GRM6, CABLES2, TRIM55, KIF1B, PRMT6, MAP3K12, MIER3, ADAM10, ISY1, BRAP, GOLGA6A, MCRIP2, ADD3, TUBGCP5, BTNL3, GCK, PLA2G12A,
PCYT1A, STARD7, CPXM2, SPIDR, EXPH5, C9orf72, GABRA5, LIG4, CDCP2, NHLH1, SRRD, DDB2, CREG1, USP6, SFT2D2, MYH9, C11orf91, SPRTN, IRF2, BLOC1S6, SAMD9, ZNF26, ALKBH8, CD1E, CD164,
VCF1, ZNF667, ANKRD22, PGM1, YAF2, KSR2, DDX52, STK17A, ZNF471, SLITRK3, PRAP1, CILP, ZNF470, XKR7, DENND1A, SSBP4, FAS, PADI4, CTSE, SMG1, NRP2, C22orf23, RUFY3, FCRLA, NLGN4X,
IQGAP2, TMEM81, WDR20, CD207, MTARC1, GOLGA6B, TIMP3, GNL1, SALL2, CDC16, PSMB9, CLEC16A, DST, ST7, HCN3, TMTC1, C14orf180, GATA2, METTL21A, SPAG9, TSNAX, LUZP4, VDAC3, ASB8, NFX1,
PRR29, NELL1, FSCN1, PRUNE2, MAZ, ZNF597, POGLUT1, CCPG1, FOXA3, NANOS2, ZSWIM1, PITPNA, CYP19A1, ZNF20, MAP4, FAM153CP, CCDC88C, CUL4B, PIN4, COL4A3, DCP2, TGIF2, FKBP4, GPATCH2L, TOPORS,
AP3M1, SLC5A7, TRAF5, DENND4C, BET1, NAT16, CAMSAP1, RAPH1, C10orf53, NAPB, ZDHHC5, DMC1, ZFAND4, MYO1F, OXR1, PVRIG

Gene list: hsa-miR-4298
Link: http://www.targetscan.org/cgi-bin/targetscan/vert_70/targetscan.cgi?mirg=hsa-miR-4298
